# MP_ABNORMAL_LACRIMAL_APPARATUS_PHYSIOLOGY

Organism: Mus musculus
Source: MSigDB 2026.2.Mm, Mammalian Phenotype Ontology

any functional anomaly of the network of orbital structures of the eye that secrete and drain tears from the surface of the eyeball into the nasal cavity; these parts include the lacrimal glands, lacrimal lake, lacrimal ducts, lacrimal canals, lacrimal sacs, nasolacrimal ducts, and lacrimal puncta

Members (22):
- Mc5r (melanocortin 5 receptor)
- Fas (Fas cell surface death receptor)
- Map3k14 (mitogen-activated protein kinase kinase kinase 14)
- Ccr7 (C-C motif chemokine receptor 7)
- Traf3ip2 (TRAF3 interacting protein 2)
- Nfkbiz (nuclear factor of kappa light polypeptide gene enhancer in B cells inhibitor, zeta)
- Il2 (interleukin 2)
- Tgfb1 (transforming growth factor, beta 1)
- Nrtn (neurturin)
- Il2ra (interleukin 2 receptor, alpha chain)
- Xcl1 (chemokine (C motif) ligand 1)
- Trex1 (three prime repair exonuclease 1)
- Ccnt1 (cyclin T1)
- Aire (autoimmune regulator)
- Il4 (interleukin 4)
- Id3 (inhibitor of DNA binding 3)
- Cyp19a1 (cytochrome P450, family 19, subfamily a, polypeptide 1)
- Fam20c (FAM20C, golgi associated secretory pathway kinase)
- Cdo1 (cysteine dioxygenase 1, cytosolic)
- Ccl21a (C-C motif chemokine ligand 21 (serine))
- Thbs1 (thrombospondin 1)
- Foxc1 (forkhead box C1)

Exact source: MP:0013450
